Organism: Mus musculus (genes given as human orthologs)
Source: Harmonizome dataset MPO Gene-Phenotype Associations
Set type: phenotype
Association: gene-phenotype associations from phenotyping studies of knockout mice
Measurement: association by various assays depending on phenotype

Genes (546):
ABI1, ACD, ACTB, ACVR1, ACVR1B, ACVRL1, ADAM10, ADAMTS9, ADAR, ADGRG6, ADM, AFDN, AIFM1, AKAP13, AKIRIN2, ALAS2, ALDH1A2, AMN, ANGPT1, ANKRD11, ANKRD17, ANXA7, AP1M1, APC, APEX1,
APH1A, ARAP3, ARF4, ARID1A, ARID3B, ARL13B, ARNT, ASCL2, ATP2C1, ATP7A, ATRX, AXIN1, B4GALT5, BAG1, BAP1, BARX1, BCAR1, BCOR, BICRAL, BMP10, BMP4, BMPR2, BPTF, BRAF, BRCA1,
BRCA2, BRD2, BUB1, C1GALT1C1, C1QBP, C2CD3, CABIN1, CALCR, CAPNS1, CASP8, CBFB, CCM2, CCNF, CDC20, CDH1, CDH2, CDH5, CDK1, CENPA, CERT1, CFLAR, CHD7, CHM, CHMP5, CIAO3,
CIMAP3, CNBP, COL1A1, COL5A1, COP1, COPS6, COQ7, COX17, CRB2, CREBBP, CRIPTO, CSK, CTCF, CTDNEP1, CTNNB1, CUBN, CUL4B, CXADR, CYCS, DAB2, DAD1, DAP3, DAXX, DDB1, DDX11,
DDX5, DIAPH3, DISP1, DLC1, DLL1, DLL4, DLX3, DNAJB6, DNM1L, DOT1L, DPH3, DUSP9, DYNC2H1, EBP, ECSIT, EFEMP2, EFNB2, EGFR, EGLN1, EHMT1, EHMT2, EIF4G2, ELF5, ELOA, ELP1,
ENG, ENPP2, EP300, EP400, EPAS1, EPB41L5, EPCAM, EPHB4, EPOR, ERBB2, ERBB3, ERBB4, ERG, ERN1, ESRRB, ETS2, ETV2, ETV6, EXOC4, F3, FADD, FANCL, FBN1, FBXL5, FBXW7,
FDFT1, FEN1, FENDRR, FGF16, FGF8, FGFR1, FGFR2, FHOD3, FKBP8, FKRP, FKTN, FLI1, FLT1, FLT4, FN1, FNTB, FOLR1, FOSL1, FOXA2, FOXF1, FOXH1, FOXO1, FRS2, FURIN, FZR1,
G6PD, GABPB1, GATA1, GATA2, GATA3, GATA4, GATA6, GATAD2A, GCM1, GJB2, GJC1, GLMN, GLRX3, GNA13, GPR161, GRB2, GRHL2, GRK2, GTF2IRD1, HAND1, HAND2, HAS2, HCN4, HDAC1, HDAC7,
HES1, HGS, HHEX, HIC1, HIF1A, HIRA, HLA-DOA, HNRNPU, HSD17B7, HSP90AB1, HSPD1, HTT, HUS1, HUWE1, ICMT, IFT122, IFT172, IFT38, IFT52, IFT88, IKBKB, IKBKG, IL11RA, ILK, INPP5K,
IPMK, ISL1, ITGA4, ITGA5, ITGB1, JAG1, JAK2, JARID2, JPH2, JUN, KAT2A, KAT7, KCNH2, KDM1A, KDM6A, KDM8, KDR, KIAA0586, KIF20B, KIF3A, KIF3B, KIF5B, KIT, KLF1, KLF2,
KLF6, KMT2A, KMT2B, KMT2D, KRAS, KRIT1, LAMTOR2, LATS2, LDHA, LEFTY2, LEMD3, LHX1, LIAS, LMO2, LRP1, MAGOH, MAP2K1, MAP2K4, MAP2K5, MAP3K3, MAP3K7, MAP4K4, MAPK1, MAPK14, MAPK7,
MBD4, MDFI, MDM4, MECOM, MED1, MED12, MED23, MED24, MEF2C, MEIS1, MEN1, MESP1, MESP2, MET, MGAT1, MIB1, MIXL1, MLST8, MPI, MRE11, MSGN1, MTERF3, MTHFD1, MTHFD1L, MTOR,
MYC, MYCN, MYH6, MYH9, MYL7, MYO18B, MYOCD, NCKAP1, NCOA6, NCSTN, NDUFA5, NF1, NKX2-5, NOA1, NOTCH1, NOTCH2, NPM1, NR2F2, NR5A2, NR6A1, NRG1, NRP1, NSD1, NSDHL, NUMA1,
NUMB, NUP133, OPA1, OSR1, OTULIN, OTX2, OVOL2, P4HA1, PAK4, PALB2, PARD3, PAX3, PAXIP1, PDCD10, PDGFRA, PDIA3, PDPK1, PDSS2, PEG10, PHGDH, PHOX2B, PIK3CA, PINX1, PIP5K1C, PISD,
PKD2, PKP2, PLCG1, PLOD3, PLPP3, PMM2, PNN, PNP, PNPLA6, POFUT1, POGLUT1, POLD1, POLR1B, POMT1, POMT2, POR, PPARG, PPP2CA, PPP3R1, PPP4C, PRDM1, PRKAR1A, PRKCI, PRKCSH, PROCR,
PTCH1, PTEN, PTK2, PTPN11, PTPN12, PTPN23, PTPRB, PTPRJ, PXN, QKI, RAB23, RAC1, RAD17, RAD51D, RAD54L2, RAD9A, RAF1, RAPGEF1, RAPGEF2, RASA1, RASIP1, RB1, RBL2, RBM15, RDH10,
RECK, RERE, REST, REV3L, RHBDF1, RHEB, RICTOR, RNASEH1, RNF111, RNF2, RNF7, RRN3, RSPO3, RTEL1, RTTN, RUNX1, RYR2, S1PR1, S1PR4, SCN5A, SEC24D, SEMA5A, SENP2, SEPTIN9, SERPINH1,
SETD1B, SETD2, SF1, SHC1, SHOX2, SLC20A1, SLC25A19, SLC25A37, SLC2A1, SLC30A1, SLC31A1, SLC34A2, SLC39A4, SLC8A1, SMAD1, SMAD2, SMAD5, SMARCA4, SMG1, SMN1, SMO, SMYD1, SNX13, SOCS3, SOS1,
SOX17, SOX9, SP1, SP2, SPINT1, SPINT2, SRD5A3, SRF, STIL, STIP1, STK11, STRAP, SUFU, SUPV3L1, SURF1, SUZ12, TAB2, TACC3, TAF4, TAL1, TAX1BP1, TBX2, TBX20, TBX3, TBX4,
TBX5, TBX6, TBXT, TCF7L1, TDG, TEAD1, TEK, TELO2, TENM4, TFAM, TFAP2C, TFDP1, TGFBR1, TGFBR2, THBD, TLN1, TMED2, TMEM100, TMOD1, TNNT2, TP53, TPM1, TRIM28, TRIP12, TSC1,
TSC2, TTBK2, TTN, TXN2, TXNRD1, TXNRD2, UBA5, UBE2N, UBP1, UBR4, UBR5, UHRF1, UNC5B, USP22, VCAM1, VCAN, VCL, VEGFA, VHL, VPS54, WASF2, WASL, WDR1, WDR19, WDR35,
WDR48, WDR83, WLS, WNK1, WNT3, WNT3A, XBP1, XIAP, XIST, XRCC2, YAP1, ZEB2, ZFP36L1, ZFPM1, ZFPM2, ZFX, ZIC2, ZMIZ1, ZNF148, ZNF274, ZNF48

Gene list: complete embryonic lethality during organogenesis
death of all organisms of a given genotype in a population between embryo turning and the completion of organogenesis (Mus: E9-9.5 to less than E14) (Mammalian Phenotype Ontology, MP_0011098)
Link: http://www.informatics.jax.org/searches/Phat.cgi?id=MP:0011098
